tRNA dimethylallyltransferase activity
Candida albicans SC5314, Gene Ontology annotations

Catalysis of the reaction: adenosine(37) in tRNA + dimethylallyl diphosphate = N(6)-dimethylallyladenosine(37) in tRNA + diphosphate.

Identifier: GO:0052381
Synonyms: dimethylallyl-diphosphate:tRNA dimethylallyltransferase activity; tRNA N6-adenosine-37 dimethylallyltransferase activity
Parent terms: is a transferase activity, transferring alkyl or aryl (other than methyl) groups; is a catalytic activity, acting on a tRNA
Aspect: molecular function
Evidence codes: IBA biological aspect of ancestor

Genes annotated directly (1):
- CAALFM_C109390WA (tRNA dimethylallyltransferase): enables, IBA
